Organism: Mus musculus (genes given as human orthologs)
Source: Harmonizome dataset MPO Gene-Phenotype Associations
Set type: phenotype
Association: gene-phenotype associations from phenotyping studies of knockout mice
Measurement: association by various assays depending on phenotype

Genes (9):
AGTPBP1 APC2 CCDC88A DLX5 IGF1 RORA SH2D3C TBR1 ZEB1

Gene set: abnormal olfactory bulb mitral cell layer morphology
Link: http://www.informatics.jax.org/searches/Phat.cgi?id=MP:0009951
